Organism: Homo sapiens
Source: GenCC gene-disease validity submissions

Genes (1):
- DNM1 (dynamin 1): moderate (autosomal dominant, Ambry Genetics); strong (autosomal dominant, Labcorp Genetics (formerly Invitae)) PMID:17463283 PMID:25262651; strong (autosomal dominant, PanelApp Australia) PMID:25262651 PMID:27066543

Disease: developmental and epileptic encephalopathy, 31A
Identifier: MONDO:0014598
